Phenotype: Personality disorder
Species: Homo sapiens
Database: Human Phenotype Ontology gene annotations
Description: A personality disorder is a deeply ingrained pattern of behavior of a specified kind that deviates markedly from the norms of generally accepted behavior. It is typically apparent by the time of adolescence and causes long-term difficulties in personal relationships or functioning in society.
Identifier: HP:0012075
Parent terms: is a Impairment in personality functioning
Child terms with annotated genes: Borderline personality disorder (3)

Genes with this phenotype in their diseases (16):
- CBS (cystathionine beta-synthase): classic homocystinuria (OMIM:236200)
- MAPK10 (mitogen-activated protein kinase 10): Lennox-Gastaut syndrome (ORPHA:2382, frequent)
- XK (X-linked Kx blood group antigen, Kell and VPS13A binding protein): XK-related neurodegenerative disease (OMIM:300842)
- DNM1 (dynamin 1): Lennox-Gastaut syndrome (ORPHA:2382, frequent)
- CHD2 (chromodomain helicase DNA binding protein 2): Lennox-Gastaut syndrome (ORPHA:2382, frequent)
- CUX2 (cut like homeobox 2): Lennox-Gastaut syndrome (ORPHA:2382, frequent)
- KCNT1 (potassium sodium-activated channel subfamily T member 1): autosomal dominant nocturnal frontal lobe epilepsy 5 (OMIM:615005, occasional)
- GABRB3 (gamma-aminobutyric acid type A receptor subunit beta3): Lennox-Gastaut syndrome (ORPHA:2382, frequent)
- DRD2 (dopamine receptor D2): Myoclonus-dystonia syndrome (ORPHA:36899, frequent)
- SPG21 (SPG21 abhydrolase domain containing, maspardin): Autosomal recessive spastic paraplegia type 21 (ORPHA:101001, frequent)
- KCTD17 (potassium channel tetramerization domain containing 17): Myoclonus-dystonia syndrome (ORPHA:36899, frequent)
- SCN1A (sodium voltage-gated channel alpha subunit 1): Lennox-Gastaut syndrome (ORPHA:2382, frequent)
- TOR1A (torsin family 1 member A): Myoclonus-dystonia syndrome (ORPHA:36899, frequent)
- SGCE (sarcoglycan epsilon): Myoclonus-dystonia syndrome (ORPHA:36899, frequent)
- CACNA1A (calcium voltage-gated channel subunit alpha1 A): Lennox-Gastaut syndrome (ORPHA:2382, frequent)
- CYP27A1 (cytochrome P450 family 27 subfamily A member 1): Cerebrotendinous xanthomatosis (ORPHA:909, occasional)

Further genes annotated to more specific terms (3):
- FRYL (FRY like transcription coactivator)
- RORA (RAR related orphan receptor A)
- WAC (WW domain containing adaptor with coiled-coil)
